Organism: Homo sapiens
Source: ChEA3, Enrichr query co-occurrence library
Content: the 300 genes that most often appear with the factor in gene lists submitted for enrichment analysis

Co-occurring genes (297):
HHAT, KIF26B, COL5A1, DLEC1, GLIS3, ADAM12, GLI2, ANK1, PXDN, NFIA, LPAR1, LOXL2, EGR1, NAV2, FBN1, CACNA1A, C1QTNF1, PTP4A3, TINAGL1, EGR2, SLIT1, COL16A1, MLF2, TGFBR3, PRDM16,
HOOK2, SDK1, CHD6, MN1, KLF4, SORCS2, KCNMA1, AURKB, BHLHE40, OLFML2B, TENM4, MAFB, PTPRD, CACNA1C, WNT5A, PLPPR3, RORA, SERPINB8, FAT4, SLIT2, CREB3L1, CADPS2, RUNX1, DDR2, IGFBP5,
CCN2, PLPP3, COL6A1, SOX9, CYP1B1, SERPINE1, COL1A1, MRTFA, THBS2, LRIG1, THBS1, CHST11, COL12A1, JUN, FGFR1, MAF, OSER1, GPC6, ATOH8, HOOK1, NFIX, PMEPA1, KIRREL3, CDH4, BDNF,
FST, COL6A3, EBF1, SMIM29, FN1, NCOA3, EBF3, WNT11, FOS, GADD45B, PLXNA2, TNS1, LTBP1, CXCL12, PRRX1, LEF1, CCN1, FGFR2, CACNA2D3, NEGR1, CELSR1, CDH13, SFRP2, NR4A2, MECOM,
EGR3, ATF3, VSIG2, SOX5, ADAMTS2, SULF2, PDGFRA, PKNOX2, CCN4, MEIS2, MYLK, RUNX3, PCDH7, HMCN1, TGFB2, HIVEP3, TBX3, EFNA5, BMPER, CDH11, NUAK1, GAS7, TCF7L2, CXCL10, NCKAP5,
TIMP3, FBN2, NFATC1, FBLN2, LTBP3, CACNA1G, FOXC1, AUTS2, HTRA1, HIC1, COL27A1, BNC2, NCAM1, NRG1, INHBA, RCAN2, PDGFRB, TNC, PDZRN3, IGF2, NTM, GRB10, PRKG1, CPA4, NGF,
CASZ1, RUNX2, PLXNA4, AFF3, TBX15, COL4A2, COL5A3, ITGA11, FMO4, ASS1, MEGF6, NELL2, EPHB2, DAB1, AQP1, CRISPLD2, ETS1, PRDM1, FLNC, FOXP1, TGFBI, LIMCH1, WNT5B, SEMA5A, FRMD4A,
ID3, EGFR, GDF15, TWIST1, SMOC2, LAMC2, SPSB1, PPARG, MMP2, LOXL1, MEF2C, GATA3, FZD9, CRLF1, PRKCSH, CNTN1, PTGS2, NFATC2, COL11A1, DCN, MRC2, MME, SULF1, PLCB1, PDE10A,
SYNPO, SHANK2, SFRP1, CADM1, EPHA4, PCDHB16, MYC, HEY1, HS3ST3A1, GRID1, ESRRG, TSPAN18, POSTN, SMAD6, COL23A1, SPOCK1, ENPP2, MDGA1, NPRL3, PTPRU, DUSP5, ZEB2, DCLK1, MELTF, GRIK3,
RELN, NR2F2, EPHB1, GLI3, ZFPM2, IGFBP4, KIAA1217, BACH2, ESR1, NTN1, EFEMP1, CRIM1, COL6A2, GATA6, MYL9, ZFHX3, SGK1, PGF, ID4, DLX2, MAN1C1, GEM, ALPL, MGLL, COL4A1,
EPAS1, FOXC2, CYP26B1, DUSP6, EGLN3, DDIT4, GAS1, LRP8, NRXN2, FHL2, SPON1, PTH1R, UNC5B, GDNF, GATD3, CD44, COL1A2, LGALS12, KCNN3, DYSF, NR3C2, GFPT2, ENOX1, VGLL3, ADAMTS5,
SMAD7, SH3PXD2A, NRP1, GFRA1, CDKN1A, COL5A2, TWIST2, ADM, ZBTB16, ALDH1A3, PTPRN2, SNED1, RUNX1T1, RBMS3, EDN1, ZBTB7C, NCOR2, EYA2, NFIB, COL8A2, SOX6, FOXF2

Transcription factor: GLIS1 (GLIS family zinc finger 1)
